Organism: Homo sapiens
Source: ChEA3 tissue library, hematopoietic
Content: genes co-expressed with the factor in samples of this tissue

Co-expressed genes (300):
HMGN1P19, TCAF1P1, RP11-494O16.3, RP11-16E18.1, TCEA1P3, EEF1E1-BLOC1S5, ARSFP1, FBLN2, CYP4F32P, PRDX2P2, CFAP53, RPL7P29, MYPOP, TRAF6, RP3-391O22.3, HSPD1P10, APOLD1, HNRNPA1P67, RP11-458F8.3, SLC4A4, QTMAN, PELO, ZNF837, SPRED1, PEX5,
SLC16A6P1, INTS5, SUCLA2P3, ATL3, ARMC10P1, RP1-19N1.1, GID8, CTD-2510F5.6, WDR24, AZI2, CYP4F25P, EXOC2, ALDOAP1, TLR5, ATP23, SARS2, MTND1P3, MTND1P29, NFX1, MTND1P4, OR2D3, DMAC2, TRIB2, HNRNPA1P17, MPRIP,
ENO1P1, KRT18P23, EIF4BP3, MTND1P8, AC079150.2, TMEM191A, HACL2, OXSR1, AC108479.2, ZNF641, CTB-50L17.2, CSNK2A2, EMX1, ATAT1, RP11-23F23.3, ELMO3, FEM1A, CTC-421K24.1, RBM11, NMD3, RSL24D1P8, TIMELESS, RNF2, BIN1, TRMT6,
KLHL26, RP11-495P10.10, INPP4B, RP3-406A7.3, SLC5A5, SPANXN4, BCRP9, OR8H2, RP11-228O6.2, DPH3, MOCS2, COPZ1, GS1-345D13.1, AF001550.9, SLC35G4, RP11-662B19.1, DIS3, PIGU, RP11-51C14.1, HEATR5B, RP11-927P21.7, RP11-697E2.6, RSBN1, COX6CP2, RP11-113D6.10,
CHCHD4P3, RP11-317B17.3, RP3-382I10.2, RPSAP39, ANKRD20A4P, RP11-529A4.15, NSUN7, FEM1AP4, WDR44, STK24P1, RP11-278I4.1, RP5-850E9.3, FTOP1, SPATA32, CTC-360J11.4, TSPY7P, CLPSL1, DARS2, GRB10, MTND1P2, C22orf46P, RP11-730B22.1, EXOC6B, LY96, RP11-12J10.3,
DGCR2, MKS1, PCCA, CAB39, PIGCP1, HOXA10-HOXA9, RP1-131F15.2, BMP8A, RP11-404O13.4, RPL21P44, RP11-49C9.2, RPSAP4, ZNF394, DDB2, ELOVL1, HSP90B3P, ANKRD13B, GM2A, EEF1AKMT2, SMIM29, SURF2, GTF3C5, USP10, ZNF248, TPST2,
FBP2P1, SLC26A2, WI2-1896O14.1, RPL38P4, PDZD2, BMPR1B, RP11-468E2.6, CDC42P6, GSS, LUZP6, TTF2, OGFOD1, GAPDHP73, CAVIN4, TMSB4Y, EHMT2, MRS2, ALG10, NUTM2E, KRTCAP3, DLL1, BRD10, TFAMP1, GARIN2, RP11-96C23.12,
FTCD, RP11-366L18.1, NKX2-3, RP11-368M16.7, PPIEL, GGTLC5P, ST13P12, DZIP3, CNOT6L, ATPSCKMT, UBE3AP2, CENPBD1P, NKAPD1, RP11-349A22.2, HTR3E, CSGALNACT2, AC015922.5, SOSTDC1, ARHGEF19, AC007563.4, RPL23, SNRPEP6, CTC-498M16.3, RP11-65B23.5, TARBP2,
ADRB1, COX6CP11, RP11-582E3.4, TOMM20L, SLFN11, OR4D7P, NOXA1, GOLGA4, DENND10P1, RP11-500M8.7, CKS1BP6, GGNBP1, CENPH, OGG1, RP11-433C9.3, EXOSC3P1, RAB33A, TNFSF12, PMP22, RP4-791K14.2, CATSPER3, RP11-106M7.4, TOPORSLP, TAT, AKAP7,
AGBL5, OR52A5, CSPP1, ARL16, ACAA1, SETDB2, RP11-404K5.2, DNAI7, AC013286.1, RNASE10, SMCO1, ANTXR2, THAP4, RP11-190C22.1, PFN1P1, TSR1, OR4F7P, MAGEH1, CWC22, HNRNPA1P38, LY6G5C, RP11-157G21.2, BMS1P15, PAWR, RNASEH1,
NOL6, RP11-552J9.12, TRAV8-5, HDDC2, RP11-234B24.6, EBLN2, HEBP1, AMOT, DLC1, PPP1R26, IKBKG, RPSA2, ZNF791, ACO1, CISD1P1, DPCD, RPS2P48, C9orf78, ACAT1, GPRASP1, ZNF32, GABARAPL2, MSRA, DYM, RPS20P2,
CYP51A1P1, BBOF1, HNRNPCP3, CEP15, TTC38, AC093716.1, TAS2R12P, CDK6, TEC, BBX, PARD3, ZNF431, SYNJ2BP-COX16, TRIM61, TLCD1, AF146191.6, RP1-22N22.1, TRIT1, CD109, TAF7L, RP11-173E2.1, SNRPEP5, PLPPR2, MLLT10P2, ECM2

Transcription factor: HSFX2 (heat shock transcription factor family, X-linked 2)
